Aplasia of the olfactory tract
Homo sapiens, Human Phenotype Ontology gene annotations

Aplasia (congenital absence) of the olfactory tract, which causes anosmia, a complete loss of the sense of smell.

Identifier: HP:0020128
Parent terms: is a Abnormal forebrain morphology

Genes with this phenotype in their diseases (2):
- FAAP100 (FA core complex associated protein 100): Fanconi anemia complementation group X (OMIM:621258, 1/3)
- TGIF1 (TGFB induced factor homeobox 1): holoprosencephaly 4 (OMIM:142946, 1/1)
